Organism: Homo sapiens
Source: TISSUES (Jensen lab), knowledge channel; confidence from 1 to 5
Aspect: BrendaTissueOBO

Genes annotated directly (1):
- TNNC1: confidence 4, UniProtKB-RC

Term: slow muscle
The darker-colored muscle tissue of some mammals, composed of slow twitch muscle fibers.
Identifier: BTO:0002317
Parent terms: is a skeletal muscle
